Organism: Xenopus tropicalis
Source: Gene Ontology annotations
Aspect: biological process
Evidence codes: IBA biological aspect of ancestor; IEA electronic annotation

Genes annotated directly (3):
- taf1c: acts upstream of or within, IEA
- taf1b: acts upstream of or within, IEA
- taf1a: acts upstream of or within, IEA

Genes annotated directly: involved in, IBA (6):
gtf2h1, LOC101734916, polr2f, polr2l.2, spty2d1, ubtf

Further genes annotated to more specific terms (9):
cavin1, mmd, polr1a, polr1b, polr1e, polr2e, rrn3, tcof1, ttf1

GO term: transcription by RNA polymerase I
The synthesis of RNA from a DNA template by RNA polymerase I (RNAP I), originating at an RNAP I promoter.
Identifier: GO:0006360
Synonyms: transcription from Pol I promoter; transcription from RNA polymerase I promoter
Parent terms: is a DNA-templated transcription
Child terms with annotated genes: transcription initiation at RNA polymerase I promoter (4); transcription elongation by RNA polymerase I (4); termination of RNA polymerase I transcription (2); nucleolar large rRNA transcription by RNA polymerase I (3)
